# altered p53 signaling pathway

Organism: Homo sapiens
Source: Rat Genome Database Pathway Ontology annotations
Evidence codes: IMP mutant phenotype; TAS traceable author statement

A p53 signaling pathway that deviates from what its normal course should be. Due to its central role at the intersection of many cellular pathways, disturbance of p53 network can have far-reaching negative consequences. The tumor suppressor Tp53 gene is frequently mutated in cancer.

Genes annotated directly (13):
- ETS1 (ETS proto-oncogene 1, transcription factor): TAS PMID:22713868
- MDM2 (MDM2 proto-oncogene): TAS PMID:19165225; TAS PMID:23262034
- MDM4 (MDM4 regulator of p53): TAS PMID:23262034
- MRE11 (MRE11 double strand break repair nuclease): TAS PMID:23263379
- NFYA (nuclear transcription factor Y subunit alpha): TAS PMID:22713868; TAS PMID:23263379
- NFYB (nuclear transcription factor Y subunit beta): TAS PMID:22713868; TAS PMID:23263379
- NFYC (nuclear transcription factor Y subunit gamma): TAS PMID:22713868; TAS PMID:23263379
- PIN1 (peptidylprolyl cis/trans isomerase, NIMA-interacting 1): TAS PMID:22713868
- SREBF2 (sterol regulatory element binding transcription factor 2): TAS PMID:22713868; TAS PMID:23263379
- TP53 (tumor protein p53): IMP PMID:18772397; TAS PMID:19078924; TAS PMID:19165225; 4 more
- TP63 (tumor protein p63): TAS PMID:22713868; TAS PMID:23263379
- TP73 (tumor protein p73): TAS PMID:22713868; TAS PMID:23263379
- VDR (vitamin D receptor): TAS PMID:22713868

Identifier: PW:0000720
Parent terms: is a p53 signaling pathway; is a altered transcription factor mediated signaling pathway; is a altered transcription pathway via transcription factor mediated signaling; is a altered stress response pathway
